Superior_vena_cava
Homo sapiens, Enrichr library Jensen TISSUES

Set type: genes or proteins expressed in a tissue or cell type
Resource: http://tissues.jensenlab.org/

Genes (15):
NKX2-6, SPTY2D1, NLRP6, DNAI1, CRELD1, PLD5, IPPK, SERPINC1, DORIP1, PVR, CNDP2, ALB, PACERR, MEGF9, SMUG1
